# normal duration of actomyosin contractile ring contraction

Organism: Schizosaccharomyces pombe
Source: PomBase single-locus phenotype annotations

A cellular process phenotype observed in the vegetative growth phase of the life cycle in which the duration of actomyosin contractile ring contraction is normal (i.e. indistinguishable from wild type). Contractile ring contraction is the part of cytokinesis in which the actomyosin contractile ring constricts.

Genes whose perturbation gives this phenotype (4):
- cdc12 (cytokinetic formin Cdc12): cdc12-6A (amino_acid_mutation, Not assayed or wild type, microscopy) PMID:29343550
- cdc8 (tropomyosin): cdc8-27 (amino_acid_mutation, Not assayed or wild type, microscopy) PMID:20705466
- efr3 (protein efr3): efr3delta (deletion, microscopy) PMID:28784611
- gef1 (RhoGEF for Cdc42 (Gef1)): gef1delta (deletion, microscopy) PMID:26941334

Identifier: FYPO:0005020
Synonyms: normal duration of actomyosin contractile ring constriction; normal duration of actomyosin contractile ring contraction during vegetative growth; normal duration of contractile ring contraction; normal duration of cytokinetic contractile ring contraction; normal duration of mitotic actomyosin contractile ring contraction; normal duration of mitotic contractile ring contraction
Parent terms: is a normal cellular process during vegetative growth
